GO term: regulation of hindgut contraction
Species: Homo sapiens
Database: Gene Ontology annotations
Description: Any process that modulates the frequency, rate or extent of muscle contraction of the hindgut, the posterior part of the alimentary canal, including the rectum, and the large intestine.
Identifier: GO:0043134
Parent terms: is a regulation of smooth muscle contraction; is a regulation of digestive system process
Regulates: regulates hindgut contraction
Child terms with annotated genes: positive regulation of hindgut contraction (1)
Aspect: biological process
Evidence codes: IEA electronic annotation

Genes annotated directly (1):
- GHSR (growth hormone secretagogue receptor): involved in, IEA

Further genes annotated to more specific terms (1):
OXT
